# ERCC3 (ERCC excision repair 3, TFIIH core complex helicase subunit)

Organism: Homo sapiens
Source: TransmiR v3, ChIP-seq

Level 1: binding at a predicted promoter (19):
- hsa-mir-5188
- hsa-mir-3689d-1
- hsa-mir-3689f
- hsa-mir-6724-3
- hsa-mir-3689e
- hsa-mir-10396a
- hsa-mir-5087
- hsa-mir-3689b
- hsa-mir-3198-2
- hsa-mir-3648-1
- hsa-mir-10401
- hsa-mir-4796
- hsa-mir-3648-2
- hsa-mir-3689a
- hsa-mir-3689d-2
- hsa-mir-12136
- hsa-mir-6724-1
- hsa-mir-3689c
- hsa-mir-568

Level 2: binding at a promoter supported by high-throughput data (2):
hsa-mir-1248, hsa-mir-4666a
